# Sulfotransferases

Organism: Homo sapiens
Source: HGNC gene groups

Sulfotransferases (EC 2.8.2.-) are transferase enzymes that catalyze the transfer of a sulfo group (not a sulfate group) from a donor molecule to an acceptor alcohol or amine. The most common sulfo group donor is 3'-phosphoadenosine-5'-phosphosulfate (PAPS). In the case of alcohol as acceptor, the product is a sulfate (R-OSO 3 -), whereas an amine leads to a sulfo-amine (R-NH-SO 3 -). Both reactive groups for a sulfonation via sulfotransferases may be part of a protein, lipid, carbohydrate or steroid.

Sulfotransferases, cytosolic (SULT) (15):
- SULT1A1 (sulfotransferase family 1A member 1)
- SULT1A2 (sulfotransferase family 1A member 2)
- SULT1A3 (sulfotransferase family 1A member 3)
- SULT1A4 (sulfotransferase family 1A member 4)
- SULT1B1 (sulfotransferase family 1B member 1)
- SULT1C2 (sulfotransferase family 1C member 2)
- SULT1C3 (sulfotransferase family 1C member 3)
- SULT1C4 (sulfotransferase family 1C member 4)
- SULT1C5P (sulfotransferase family 1C member 5, pseudogene)
- SULT1D1P (sulfotransferase family 1D member 1, pseudogene)
- SULT1E1 (sulfotransferase family 1E member 1)
- SULT2A1 (sulfotransferase family 2A member 1)
- SULT2B1 (sulfotransferase family 2B member 1)
- SULT4A1 (sulfotransferase family 4A member 1)
- SULT6B1 (sulfotransferase family 6B member 1)

Sulfotransferases, membrane bound (39):
CHST1, CHST10, CHST11, CHST12, CHST13, CHST14, CHST15, CHST2, CHST3, CHST4, CHST5, CHST6, CHST7, CHST8, CHST9, GAL3ST1, GAL3ST2, GAL3ST3, GAL3ST4, HS2ST1, HS3ST1, HS3ST2, HS3ST3A1, HS3ST3B1, HS3ST4,
HS3ST5, HS3ST6, HS6ST1, HS6ST2, HS6ST3, NDST1, NDST2, NDST3, NDST4, TPST1, TPST2, UST, WSCD1, WSCD2

Identifier: HGNC group 821
Child terms with annotated genes: Sulfotransferases, cytosolic (SULT) (15); Sulfotransferases, membrane bound (39)
